Organism: Homo sapiens
Source: Harmonizome dataset DISEASES Text-mining Gene-Disease Association Evidence Scores
Set type: disease
Association: gene-disease associations from automated text-mining of biomedical literature
Measurement: association by text-mining

Genes (187):
AQP4 OCLN CLDN5 MMP9 ALB TJP1 AQP1 KNG1 SOD2 HMOX1 AQP9 AVP CASP3 PLAT SLC1A2 GLUL KCNJ10 DNTT VEGFA SLC38A5 TNF AQP3 AQP5 GFAP MMP2
MPO RICTOR TJP2 NFE2L2 IL1B HSPA4 ICAM1 ASS1 BDKRB2 HMGB1 EVA1A NOS3 BAX IL6 GPX1 GPX5 GPX4 BDKRB1 DNAH8 MAP2 HIF1A S100B F2R CYSLTR2 AKT1
NPPA CTXN3 NQO1 PTGS2 OTC TLR4 JUN TUBG1 TRAF7 TSPO TIMP1 DECR1 AQP12A PLA2G1B TSPAN16 AIF1 BECN1 GDNF BOP1 AQP8 PES1 CAT RBFOX3 SLC2A1 ANGPT1
CAV1 CLDN3 OPA1 HRH3 IPO8 PPM1B PARP1 ABCC8 DUOX1 SLC14A1 AQP11 SLC14A2 DUOX2 FAT3 HRH2 SLC1A3 MYL11 PAOX SLC25A13 TRIM37 KCNJ16 MAP4 GRIN2A C5 RTKN
SH3PXD2B ADCYAP1 CYSLTR1 BEND3 RPS6 BBC3 MGAM CARD17P MAGEE1 P2RX7 TAP1 CRH ENO2 FPR2 CYREN GLS ITGAM PDYN MYL12B FTL FTH1 BDNF PLAU DRAM1 CNOT2
CALM3 DAG1 CALM2 FLT1 CALM1 FABP3 IK CERT1 HMOX2 CACNA1A MYLK3 SELP CDH5 SLC25A16 PLG CTNND1 POLR2A F8 INS AQP2 DDN CLDN1 ENTPD5 ADGRL4 TP53
FOSB CLDN7 GRIN1 SLC6A1 TNKS2 NOS1 RNPEP MFF TCHH S1PR1 TFRC NR3C1 PC SLC6A6 TLR2 UCN F2 CSE1L TRPM4 IFITM3 GPR17 NPS GSR AGTR2 FRMD6
HSPA1A GLS2 NT5E SPHK1 PRP4K CREB1 RASD1 AQP7 CA1 TLK1 ALOX5 ERCC6L

Gene set: brain edema
